Organism: Homo sapiens
Source: miEAA, NPInter mature

microRNAs (5):
- hsa-miR-129-2-3p
- hsa-miR-145-3p
- hsa-miR-513a-3p
- hsa-miR-618
- hsa-miR-940

microRNA set: PPP2R3A
